ATP-binding cassette (ABC) transporter complex
Arabidopsis thaliana, Gene Ontology annotations

A complex for the transport of metabolites into and out of the cell, typically comprised of four domains; two membrane-associated domains and two ATP-binding domains at the intracellular face of the membrane, that form a central pore through the plasma membrane. Each of the four core domains may be encoded as a separate polypeptide or the domains can be fused in any one of a number of ways into multidomain polypeptides. In Bacteria and Archaebacteria, ABC transporters also include substrate binding proteins to bind substrate external to the cytoplasm and deliver it to the transporter.

Identifier: GO:0043190
Parent terms: is a ATPase dependent transmembrane transport complex; is a plasma membrane protein complex
Aspect: cellular component
Evidence codes: IEA electronic annotation

Genes annotated directly (1):
- ABCI14 (trigalactosyldiacylglycerol 1): part of, IEA
